Gene list: Brain - Cerebellar Hemisphere Male 30-39
Species: Homo sapiens
Database: Enrichr library GTEx Tissues V8 2023
Set type: genes expressed above or below average in a tissue or tissue sample
Resource: https://gtexportal.org/home/

Up-regulated or higher (100):
ADAM22, AKAIN1, ALS2, ATP6V1G2, BARHL2, BEND6, CA10, CACNG2, CADPS2, CALN1, CAMK4, CAMKK2, CBLN1, CBLN3, CDH18, CDH22, CDH7, CDYL2, CER1, CHD7, CHN2, CLVS2, CNPY1, CNTN6, CPLX4,
CRTAM, DAB1, DIRAS2, DISP2, DNM3, ETV1, FSTL5, GABRA6, GABRD, GALNT13, GPR158, GPR83, GRIK2, GRM1, KCNA1, KCNC1, KCND2, KCNJ3, KCNK10, KCNK9, KCTD2, KCTD8, MEGF11, MKRN2OS, NEUROD1,
NPTX1, NREP, NRXN3, OPCML, OR1F1, PAK5, PAX6, PCDHA5, PCDHA8, PCDHGC4, PCLO, PKIB, POLB, PPM1H, PSD3, PTPRR, RAB37, RAB3IP, RELN, RIMS1, RIT2, RMND5A, RUNX1T1, SCN2A, SH3GL2,
SHF, SNAP25, SPOCK1, SRGAP2, SRGAP2B, SSTR2, ST8SIA5, STXBP5L, SYT2, SYT4, SYT9, TBC1D3H, TIAM1, TMEM163, TMEM266, UNC13C, VSX1, VWC2, ZBTB18, ZIC1, ZIC2, ZIC3, ZIC4, ZNF521, ZP2
